GO term: N-terminal peptidyl-proline dimethylation
Species: Mus musculus
Database: Gene Ontology annotations
Description: The methylation of the N-terminal proline of proteins to form the derivative N,N-dimethyl-L-proline.
Identifier: GO:0018016
Parent terms: is a N-terminal protein amino acid modification
Aspect: biological process
Evidence codes: IDA direct assay; ISO sequence orthology

Genes annotated directly (1):
- Ntmt1 (N-terminal Xaa-Pro-Lys N-methyltransferase 1): involved in, IDA PMID:20668449; ISO
